Organism: Homo sapiens
Source: Probes & Drugs

Targets (4):
- ALDH1A1 (aldehyde dehydrogenase 1 family member A1): biochemical pActivity 5.05
- KDM4E (lysine demethylase 4E): biochemical pActivity 4.5
- RORC (RAR related orphan receptor C): biochemical pActivity 5.05
- RECQL (RecQ like helicase): biochemical pActivity 7.0

Compound: PD227445
